# core tfiih complex

Organism: Homo sapiens
Source: Harmonizome dataset COMPARTMENTS Text-mining Protein Localization Evidence Scores
Set type: cellular component
Association: protein-cellular component associations from automated text-mining of biomedical literature
Measurement: association by text-mining

The 7 subunit core of TFIIH that is a part of either the general transcription factor holo-TFIIH or the nucleotide-excision repair factor 3 complex. In S. cerevisiae/humans the complex is composed of: Ssl2/XPB, Tfb1/p62, Tfb2/p52, Ssl1/p44, Tfb4/p34, Tfb5/p8 and Rad3/XPD. (Gene Ontology, GO_0000439)

Genes (16):
- ERCC2 (ERCC excision repair 2, TFIIH core complex helicase subunit)
- GTF2H4 (general transcription factor IIH subunit 4)
- CDK7 (cyclin dependent kinase 7)
- GTF2H1 (general transcription factor IIH subunit 1)
- GTF2H5 (general transcription factor IIH subunit 5)
- GTF2H3 (general transcription factor IIH subunit 3)
- CCNH (cyclin H)
- MNAT1 (MNAT1 component of CDK activating kinase)
- ERCC5 (ERCC excision repair 5, endonuclease)
- XPA (XPA, DNA damage recognition and repair factor)
- SOCS2 (suppressor of cytokine signaling 2)
- XPC (XPC complex subunit, DNA damage recognition and repair factor)
- GTF2B (general transcription factor IIB)
- CCNT1 (cyclin T1)
- RAD52 (RAD52 DNA repair protein)
- CDK9 (cyclin dependent kinase 9)
